Organism: Drosophila melanogaster
Source: Alliance of Genome Resources disease annotations
Evidence codes: IEA electronic annotation

Associated genes (1):
- Pvr (PDGF- and VEGF-receptor related): marker via orthology, IEA based on KIT (Hsa)

Disease: endometrial stromal sarcoma
An endometrial stromal tumor that has material basis in connective tissue.
Identifier: DOID:4226
Synonyms: endometrial stromal sarcoma, high grade; endometrial stromal sarcomas; ESS; undifferentiated endometrial sarcoma
Parent terms: is a endometrial stromal tumor; is a Complex and Mixed Neoplasms
